Organism: Homo sapiens
Source: Harmonizome dataset GeneRIF Biological Term Annotations
Set type: biological term
Association: gene-biological term associations from literature-supported statements describing functions of genes
Measurement: association by literature curation

Genes (28):
APOB, ARHGDIA, ARID3A, ATP2A2, BDKRB2, CCR5, CD151, CD9, CDC42, CKAP4, GNA14, GNB5, GOLGA7, ITGA3, ITGA6, ITGB1, ITGB4, NDEL1, OLR1, PI4KA, PTGIR, RGS7, RGS7BP, RHOB, SNAP23,
TBXA2R, WIF1, ZDHHC9

Gene set: palmitoylated
